# olfactory placode development

Organism: Danio rerio
Source: Gene Ontology annotations
Aspect: biological process
Evidence codes: IGI genetic interaction; IMP mutant phenotype

The progression of the olfactory placode over time from its initial formation until its mature state. The olfactory placode is a thickening of the neural ectoderm in the head region of the vertebrate embryo which develops into the olfactory region of the nasal cavity.

Genes annotated directly (5):
- dlx3b (distal-less homeobox 3b): acts upstream of or within, IMP PMID:12070088
- htt (huntingtin): acts upstream of or within, IMP PMID:19797250
- neurod4 (neuronal differentiation 4): acts upstream of or within, IGI with ZFIN:ZDB-GENO-090302-1, ZFIN:ZDB-MRPHLNO-070612-3 PMID:21965609
- neurog1 (neurogenin 1): acts upstream of or within, IGI with ZFIN:ZDB-GENO-090302-1, ZFIN:ZDB-MRPHLNO-070612-3 PMID:21965609; IMP PMID:21965609
- tfap2a (transcription factor AP-2 alpha): acts upstream of or within, IGI with ZFIN:ZDB-MRPHLNO-080220-1, ZFIN:ZDB-MRPHLNO-080226-1 PMID:23078916

Further genes annotated to more specific terms (6):
- axin1 (axin 1)
- dlx4b (distal-less homeobox 4b)
- dlx5a (distal-less homeobox 5a)
- fgfr1a (fibroblast growth factor receptor 1a)
- homer2 (homer scaffold protein 2)
- st8sia6 (ST8 alpha-N-acetyl-neuraminide alpha-2,8-sialyltransferase 6)

Identifier: GO:0071698
Parent terms: is a ectodermal placode development
Child terms with annotated genes: olfactory placode morphogenesis (7)
